Gene list: Lateral sclerosis
Species: Homo sapiens
Database: Enrichr library Jensen DISEASES
Set type: genes associated with a disease
Resource: http://diseases.jensenlab.org/

Genes (12):
- FUS (FUS DNA/RNA binding protein)
- C9orf72 (C9orf72-SMCR8 complex subunit)
- ERLIN2 (ER lipid raft associated 2)
- RCC1 (regulator of chromosome condensation 1)
- RAB5A (RAB5A, member RAS oncogene family)
- SIGMAR1 (sigma receptor chaperone 1)
- LMNB1 (lamin B1)
- SACM1L (SAC1 like phosphatidylinositide phosphatase)
- EEA1 (early endosome antigen 1)
- PLS1 (plastin 1)
- TARDBP (TAR DNA binding protein)
- SOD1 (superoxide dismutase 1)
